bulbar ridge
Mus musculus, Alliance of Genome Resources curated wild-type expression

Identifier: EMAPA:17332
Parent terms: part of heart ventricle; part of bulboventricular region
Aspect: anatomical structure

Genes expressed here (3):
- Ca2 (carbonic anhydrase 2): (TS21, immunohistochemistry) PMID:9084825; (TS20, immunohistochemistry) PMID:9084825
- Id3 (inhibitor of DNA binding 3): (TS20, RNA in situ) PMID:7547505
- Rarb (retinoic acid receptor, beta): (TS19, RNA in situ) PMID:10842077
